# cytoplasmic dynein complex

Organism: Homo sapiens
Source: Harmonizome dataset COMPARTMENTS Curated Protein Localization Evidence Scores
Set type: cellular component
Association: protein-cellular component associations by integrating evidence from manual literature curation
Measurement: association by literature curation

Any dynein complex that catalyzes movement along a cytoplasmic microtubule; cytoplasmic dynein complexes participates in many transport activities in eukaryotes, such as mRNA localization, intermediate filament transport, nuclear envelope breakdown, apoptosis, transport of centrosomal proteins, mitotic spindle assembly, virus transport, kinetochore functions, and movement of signaling and spindle checkpoint proteins. Subunits associated with the dynein heavy chain mediate association between dynein heavy chain and cargoes,and may include light chains and light intermediate chains. (Gene Ontology, GO_0005868)

Genes (25):
- DYNC1H1 (dynein cytoplasmic 1 heavy chain 1)
- TPR (translocated promoter region, nuclear basket protein)
- NTRK1 (neurotrophic receptor tyrosine kinase 1)
- DYNLT3 (dynein light chain Tctex-type 3)
- DYNLL1 (dynein light chain LC8-type 1)
- DYNC1LI1 (dynein cytoplasmic 1 light intermediate chain 1)
- SNX4 (sorting nexin 4)
- DYNC1I1 (dynein cytoplasmic 1 intermediate chain 1)
- DYNLRB2 (dynein light chain roadblock-type 2)
- DYNLRB1 (dynein light chain roadblock-type 1)
- DYNLT1 (dynein light chain Tctex-type 1)
- DYNC1LI2 (dynein cytoplasmic 1 light intermediate chain 2)
- ODAD1 (outer dynein arm docking complex subunit 1)
- DYNC1I2 (dynein cytoplasmic 1 intermediate chain 2)
- DNAH17 (dynein axonemal heavy chain 17)
- DNAH3 (dynein axonemal heavy chain 3)
- DNAH2 (dynein axonemal heavy chain 2)
- DNAH8 (dynein axonemal heavy chain 8)
- DNAH1 (dynein axonemal heavy chain 1)
- DNAH7 (dynein axonemal heavy chain 7)
- DNALI1 (dynein axonemal light intermediate chain 1)
- DNAI2 (dynein axonemal intermediate chain 2)
- DYNC2LI1 (dynein cytoplasmic 2 light intermediate chain 1)
- DNAH6 (dynein axonemal heavy chain 6)
- DNAH5 (dynein axonemal heavy chain 5)
